microRNA set: GAGAAGA
Species: Homo sapiens
Database: miEAA, miRBase Seed family mature

microRNAs (1):
- hsa-miR-1253
